Transcription factor: ZBTB6 (zinc finger and BTB domain containing 6) (part 1 of 2)
Species: Homo sapiens
Database: TFLink, small- and large-scale evidence

Targets (4569):
AACS, AAK1, AAR2, AARSD1, ABCA2, ABCA7, ABCB10, ABCB8, ABCC1, ABCC3, ABCC5, ABCE1, ABCF3, ABCG1, ABHD12, ABHD13, ABHD17A, ABHD17B, ABHD17C, ABHD18, ABHD3, ABHD6, ABITRAM, ABL1, ABR,
ABRACL, ABRAXAS1, ABTB3, ACAA2, ACACA, ACADS, ACADVL, ACAP3, ACAT2, ACBD5, ACBD6, ACD, ACE, ACHE, ACIN1, ACKR2, ACOT12, ACOT13, ACOT9, ACOX1, ACP6, ACP7, ACSS2, ACTA2, ACTB,
ACTN1, ACTN3, ACTR6, ACVR1, ACVR1C, ACVR2A, ACVR2B, ACYP2, ADAM10, ADAM12, ADAM15, ADAM19, ADAM22, ADAMTS1, ADAMTS15, ADAMTS18, ADAMTS19, ADAMTS3, ADAMTSL1, ADAP1, ADAP2, ADAR, ADARB1, ADAT2, ADAT3,
ADD1, ADGRA3, ADGRF3, ADGRG1, ADGRL1, ADGRL2, ADH5, ADIPOR1, ADK, ADO, ADORA1, ADRA2A, ADRB1, ADRM1, ADSS1, AEBP1, AFAP1L1, AFAP1L2, AFF1, AFF4, AFG1L, AFG3L2, AFTPH, AGA, AGAP1,
AGAP3, AGBL3, AGBL5, AGFG2, AGGF1, AGL, AGO3, AGPAT1, AGPAT2, AGPAT3, AGRN, AHCTF1, AHCY, AHCYL2, AHI1, AHNAK, AHRR, AHSA1, AIF1L, AIFM1, AIFM3, AIRIM, AKAP12, AKAP8, AKIP1,
AKIRIN1, AKIRIN2, AKR1B15, AKR1D1, AKT1, AKT3, AKTIP, ALCAM, ALDH16A1, ALDH18A1, ALDH1A3, ALDH1L1, ALDH1L2, ALDH3A1, ALDH3A2, ALDOA, ALG10, ALG10B, ALG14, ALG2, ALG3, ALG5, ALKBH2, ALKBH4, ALKBH5,
ALOX5, ALYREF, AMACR, AMBRA1, AMD1, AMDHD1, AMDHD2, AMH, AMN1, AMOTL1, AMZ2, ANAPC10, ANAPC4, ANAPC5, ANG, ANGEL2, ANKIB1, ANKLE2, ANKRA2, ANKRD10, ANKRD11, ANKRD13B, ANKRD13C, ANKRD13C-DT, ANKRD16,
ANKRD18B, ANKRD26, ANKRD34B, ANKRD37, ANKRD40, ANKRD49, ANKRD54, ANKZF1, ANO6, ANO7, ANO8, ANP32A, ANTKMT, ANXA11, ANXA2R, ANXA4, ANXA5, ANXA9, AP1AR, AP1B1, AP1M1, AP1S3, AP2M1, AP2S1, AP3B1,
AP3B2, AP3M1, AP3S1, AP3S2, APBA3, APBB1, APBB2, APC, APC2, APLP1, APLP2, APMAP, APOBEC3B, APOBEC3C, APOBEC3D, APOBEC3F, APOBEC3G, APOE, APOLD1, APOO, APP, APPBP2, APPL2, APRT, APTX,
AQP2, AQP3, ARAP1, ARAP2, ARF3, ARF4, ARF5, ARFGAP1, ARFGAP2, ARFIP2, ARG2, ARHGAP11B, ARHGAP15, ARHGAP21, ARHGAP24, ARHGAP26, ARHGAP33, ARHGAP4, ARHGAP44, ARHGAP45, ARHGAP6, ARHGDIA, ARHGEF1, ARHGEF19, ARHGEF26,
ARHGEF28, ARHGEF3, ARHGEF37, ARHGEF39, ARHGEF7, ARID1A, ARID1B, ARID3A, ARID4A, ARID4B, ARID5A, ARID5B, ARK2N, ARL16, ARL6, ARL6IP1, ARL6IP4, ARL8A, ARMC7, ARMC9, ARMH3, ARMH4, ARPP19, ARRB2, ARRDC3,
ARSG, ARSI, ART5, ARTN, ARVCF, AS3MT, ASAH1, ASB1, ASB3, ASB7, ASCC2, ASF1A, ASF1B, ASIC1, ASPHD1, ASPSCR1, ASS1, ASTE1, ATAD2, ATAD2B, ATE1, ATF1, ATF3, ATF6, ATF7IP,
ATF7IP2, ATG101, ATG12, ATG14, ATG16L1, ATG16L2, ATG4C, ATG7, ATG9A, ATIC, ATL1, ATOH1, ATOSB, ATP10D, ATP11A, ATP13A2, ATP13A3, ATP13A4, ATP23, ATP2A1, ATP2A3, ATP2B4, ATP4A, ATP5F1A, ATP5F1B,
ATP5MC1, ATP5MC2, ATP5PD, ATP5PF, ATP6AP1, ATP6AP2, ATP6V0B, ATP6V1C2, ATP6V1G2, ATP6V1G2-DDX39B, ATP8B3, ATPAF2, ATRAID, ATRN, ATXN1, ATXN7, AURKA, AURKAIP1, AUTS2, AVPI1, AVPR2, AXIN2, AXL, B3GALNT2, B3GNT2,
B4GALNT3, B4GALT3, B4GALT4, B4GALT6, B4GALT7, BABAM1, BACH1, BACH2, BAG6, BAHCC1, BAHD1, BAK1, BANF1, BANP, BAP18, BARHL2, BARX2, BATF2, BATF3, BAX, BAZ2A, BAZ2B, BBC3, BBS2, BCAM,
BCAR3, BCAS3, BCAT1, BCAT2, BCKDK, BCL11B, BCL2L1, BCL2L11, BCL3, BCL6, BCL9, BCL9L, BCLAF1, BCO1, BCOR, BCR, BCS1L, BDH2, BDKRB2, BDNF, BEAN1, BEND3, BEND6, BFSP1, BICD1,
BICRAL, BIN1, BIRC5, BIVM, BLM, BLOC1S1, BLOC1S2, BLTP3B, BLVRB, BMI1, BMP7, BMP8B, BMPR1A, BMPR2, BMS1, BNIP3, BOD1L1, BOLA1, BORA, BORCS7, BORCS7-ASMT, BPHL, BPTF, BRAF, BRD10,
BRD2, BRD3, BRD7, BRF1, BRF2, BRICD5, BRINP2, BRIP1, BRIX1, BROX, BRPF1, BRWD1, BSDC1, BSG, BST2, BSX, BTBD19, BTBD2, BTBD7, BTBD8, BTC, BTF3L4, BTG1, BTG2, BTK,
BTRC, BUD31, C11orf68, C12orf43, C12orf57, C15orf40, C16orf86, C17orf100, C17orf75, C18orf21, C18orf54, C19orf12, C19orf25, C19orf53, C19orf73, C1orf159, C1orf174, C1orf21, C1orf232, C1orf52, C1QL1, C1QTNF6, C20orf204, C21orf58, C2CD2L,
C2CD5, C2orf78, C2orf81, C3orf38, C3orf52, C4orf33, C5AR1, C5orf15, C5orf22, C5orf47, C7orf25, C8orf48, C8orf82, C9orf78, C9orf85, CA13, CA14, CABLES2, CABP1, CACNA1A, CACNB2, CACNB3, CACNB4, CACTIN, CAD,
CAGE1, CALB2, CALHM1, CALHM2, CALU, CAMK1, CAMK2D, CAMK2N1, CAMK4, CAMKMT, CAMLG, CAMSAP2, CAMTA2, CAND1, CANX, CAP1, CAPN10, CAPN14, CAPN15, CAPN5, CAPNS1, CAPRIN2, CAPS2, CAPZA2, CAPZB,
CARD8, CARD9, CARHSP1, CARM1, CARMIL1, CARMIL2, CARMIL3, CARS1, CASK, CASKIN1, CASKIN2, CASP7, CASTOR1, CASTOR3P, CATSPERE, CAV1, CAV2, CBLN1, CBLN3, CBR3, CBX1, CBX3, CBX4, CBX7, CBX8,
CBY3, CC2D1B, CC2D2B, CCAR1, CCAR2, CCBE1, CCDC106, CCDC117, CCDC134, CCDC136, CCDC14, CCDC159, CCDC163, CCDC167, CCDC169, CCDC174, CCDC175, CCDC183, CCDC184, CCDC28B, CCDC3, CCDC38, CCDC42, CCDC47, CCDC57,
CCDC74A, CCDC8, CCDC85C, CCDC87, CCDC88A, CCDC88B, CCDC88C, CCDC9, CCDC90B, CCDC92, CCDC97, CCDC9B, CCER2, CCKBR, CCM2L, CCN1, CCNA1, CCNA2, CCNC, CCND1, CCND3, CCNDBP1, CCNE1, CCNE2, CCNH,
CCNJ, CCNO, CCPG1, CCR1, CCR10, CCS, CCSAP, CCT3, CCT6A, CCZ1, CCZ1B, CD101, CD164, CD276, CD2BP2, CD55, CD68, CD99L2, CDC14A, CDC20, CDC20B, CDC23, CDC27, CDC34, CDC42BPA,
CDC42BPB, CDC42BPG, CDC42EP1, CDC42EP4, CDC42EP5, CDC42SE1, CDC50A, CDCA3, CDCA7L, CDCA8, CDH16, CDH2, CDH22, CDHR2, CDIP1, CDIPT, CDK1, CDK10, CDK12, CDK19, CDK4, CDK5, CDK5RAP1, CDK5RAP2, CDK7,
CDKL2, CDKN1B, CDKN1C, CDKN2A, CDKN2C, CDO1, CDPF1, CDS1, CDS2, CEACAM7, CEBPA, CEBPG, CECR2, CELF5, CELSR1, CELSR2, CEMIP, CENPA, CENPF, CENPL, CENPT, CENPU, CEP120, CEP131, CEP135,
CEP152, CEP170, CEP192, CEP250, CEP290, CEP295NL, CEP95, CERS1, CERS4, CFAP20DC, CFAP298, CFAP298-TCP10L, CFAP52, CFAP57, CFAP58, CFAP61, CFAP68, CFAP90, CFAP97, CFDP1, CFL1, CGB1, CGB2, CGB7, CGGBP1,
CHAC1, CHAMP1, CHCHD10, CHCHD2, CHCHD3, CHD1, CHD2, CHD3, CHD4, CHD5, CHD9, CHDH, CHEK1, CHEK2, CHERP, CHGB, CHID1, CHMP2A, CHMP4B, CHN2, CHP1, CHPF, CHRNA10, CHRNA3, CHRNA4,
CHST15, CHSY1, CHTF18, CIART, CIITA, CIMIP2A, CIROP, CISD2, CIT, CITED1, CITED2, CKB, CKLF, CKLF-CMTM1, CLCN3, CLCN6, CLDN1, CLDN16, CLDND2, CLEC2L, CLGN, CLIC4, CLIP1, CLK2, CLK3,
CLK4, CLN3, CLN5, CLN8, CLPTM1L, CLSTN2, CLTC, CLUL1, CMIP, CMTM3, CMTM4, CMTM8, CMYA5, CNBD2, CNDP2, CNGA1, CNIH2, CNIH3, CNKSR3, CNN3, CNOT12, CNOT2, CNOT7, CNPY2, CNPY4,
CNR1, CNTN4, CNTNAP3, CNTROB, COA6, COA7, COASY, COBLL1, COCH, COG2, COG5, COG8, COL13A1, COL14A1, COL16A1, COL26A1, COL2A1, COL4A6, COL5A3, COL6A1, COL7A1, COLGALT1, COMMD2, COMMD3, COMMD3-BMI1,
COMMD7, COMMD9, COPA, COPB1, COPS4, COPS7A, COPS7B, COPZ1, COQ5, COQ8B, CORO1A, CORO1C, CORO2A, CORO2B, CORO6, COX11, COX16, COX6B1, COX7A2, CPEB1, CPEB4, CPLANE2, CPNE2, CPNE3, CPNE5,
CPNE8, CPOX, CPS1, CPSF4, CPT1A, CPT1C, CPTP, CRAT, CREB3L2, CREB3L4, CREB5, CREBBP, CREBL2, CREM, CRIP1, CRIP3, CRISPLD2, CRLF1, CRLF3, CRNKL1, CROCC, CROT, CRTC2, CRTC3, CRYBG1,
CRYZL1, CSAD, CSF1, CSF1R, CSK, CSNK1A1, CSNK1E, CSNK1G1, CSNK1G3, CSPG4, CST3, CSTF1, CSTF2, CSTF3, CSTPP1, CT62, CTBP2, CTBS, CTC1, CTDSP2, CTDSPL2, CTIF, CTNNA1, CTNS, CTR9,
CTSD, CTSH, CTTNBP2, CTXN1, CUEDC1, CUEDC2, CUL1, CUL3, CUL5, CUX1, CUX2, CX3CL1, CXADR, CXCL16, CXorf58, CXXC1, CXXC5, CYB5D1, CYB5D2, CYB5R1, CYBC1, CYBRD1, CYC1, CYCS, CYGB,
CYP24A1, CYP27B1, CYP2E1, CYP2R1, CYP2S1, CYP4V2, CYREN, CYRIB, CYTH1, CYTH4, DACH1, DACT3, DAGLB, DAP3, DAPK3, DARS2, DAXX, DAZAP1, DBF4, DBF4B, DBNDD1, DBNDD2, DBT, DCAF13, DCAF8,
DCAKD, DCBLD2, DCP1A, DCP1B, DCTN1, DCTN4, DCUN1D3, DCUN1D4, DCXR, DDAH1, DDAH2, DDB2, DDHD1, DDOST, DDR1, DDX11, DDX21, DDX23, DDX31, DDX42, DDX46, DDX5, DDX51, DDX52, DDX54,
DDX55, DDX56, DDX59, DDX60L, DEAF1, DEDD2, DEF8, DEGS1, DEGS2, DENND2A, DENND2B, DENND2C, DENND4C, DEPDC4, DEPDC5, DEPTOR, DESI2, DGAT1, DGKA, DGKD, DGKG, DGKH, DGKZ, DGLUCY, DGUOK,
DHFR2, DHPS, DHRS1, DHRS12, DHRS13, DHRS3, DHRS7, DHX16, DHX30, DHX38, DHX40, DHX57, DHX58, DIAPH1, DIMT1, DIP2A, DIP2B, DIP2C, DIPK1B, DIPK2A, DIS3L, DIS3L2, DKKL1, DLC1, DLEC1,
DLG4, DLGAP5, DLX1, DLX2, DMAC2, DMAP1, DMGDH, DMKN, DMPK, DMRT1, DMRT3, DMWD, DMXL1, DNA2, DNAAF4, DNAAF9, DNAH11, DNAH14, DNAI4, DNAJA3, DNAJB1, DNAJB11, DNAJB12, DNAJB4, DNAJC10,
DNAJC14, DNAJC18, DNAJC19, DNAJC2, DNAJC25, DNAJC25-GNG10, DNAJC3, DNAJC4, DNAJC5B, DNAJC6, DNAJC7, DNASE1, DNASE2, DNHD1, DNM1, DNM1L, DNMBP, DNMT1, DNPEP, DNTTIP1, DOC2A, DOCK4, DOCK5, DOCK6, DOCK7,
DOCK8, DOK1, DOK4, DOLK, DOP1B, DORIP1, DOT1L, DPAGT1, DPEP1, DPF3, DPH6, DPP3, DPP7, DPP9, DPY19L4, DPYSL3, DRAP1, DRC3, DRC4, DRC8, DRC9, DRD2, DRG1, DRG2, DROSHA,
DSCAML1, DSE, DSN1, DSP, DST, DSTYK, DTL, DTWD1, DTX1, DUS1L, DUS2, DUS4L, DUSP14, DUSP16, DUSP18, DVL1, DXO, DYNC1H1, DYNC1I1, DYNC1LI1, DYNLRB1, DYNLT2, DYNLT4, DYRK4, DZIP1,
DZIP1L, E2F7, E4F1, EBF1, EBF2, EBNA1BP2, ECD, ECE1, ECE2, ECEL1, ECH1, ECHS1, ECI1, ECM1, ECPAS, ECT2, EDEM2, EDF1, EDNRA, EEF1A1, EEF1A2, EEF1AKMT2, EEF1AKMT4, EEF1AKMT4-ECE2, EEF1D,
EEF2, EEF2K, EEIG1, EEPD1, EFCAB10, EFCAB7, EFCC1, EFHD1, EFNB1, EFNB3, EGLN2, EGR1, EGR2, EHD2, EHD3, EHMT1, EIF1, EIF1AD, EIF1AX, EIF2AK4, EIF2B4, EIF2S2, EIF3A, EIF3B, EIF3F,
EIF3H, EIF3K, EIF4A2, EIF4A3, EIF4B, EIF4E1B, EIF4EBP1, EIF4G1, EIF4G2, EIF5, EIF5A, EIF5B, EIF6, ELAC1, ELANE, ELF1, ELF2, ELF3, ELK4, ELL, ELMO2, ELMOD2, ELMOD3, ELOVL1, ELOVL2,
ELP1, ELP4, EMB, EMC9, EMILIN2, EML2, EML5, EMP3, EMSY, EMX2, EN2, ENC1, ENDOV, ENGASE, ENKD1, ENO4, ENOX1, ENPP3, ENSA, ENTPD8, ENTREP2, ENTREP3, EOGT, EOLA1, EPB41,
EPB41L1, EPB41L2, EPB41L3, EPCAM, EPHA1, EPHA4, EPHA5, EPHX1, EPM2A, EPN2, EPOR, EPRS1, EPS8, ERAP1, ERBB3, ERC1, ERC2, ERCC1, ERCC6L, ERCC6L2, ERCC8, ERF, ERH, ERI2, ERICH1,
ERICH5, ERICH6, ERLEC1, ERMARD, ERN2, ERO1B, ERVFRD-1, ESD, ESF1, ESM1, ESPL1, ESR2, ESRP2, ESRRA, ESS2, ESYT1, ETFB, ETS2, ETV4, ETV5, ETV6, EVA1C, EVL, EXD1, EXO1,
EXOC2, EXOC3, EXOC4, EXOC6B, EXOC7, EXOC8, EXOSC2, EXOSC3, EXOSC8, EXTL2, EYA1, EYA3, F2R, FA2H, FAAH, FAF2, FAHD1, FAIM2, FAM110A, FAM110B, FAM117A, FAM117B, FAM124A, FAM133A, FAM135A,
FAM13C, FAM149A, FAM149B1, FAM151B, FAM162A, FAM169A, FAM171A2, FAM171B, FAM174B, FAM174C, FAM216A, FAM218A, FAM227B, FAM228B, FAM229A, FAM32A, FAM47E, FAM76A, FAM86C1P, FANCC, FANCE, FANCG, FANCM, FANK1, FAR2,
FARP1, FASN, FASTK, FASTKD1, FASTKD5, FAT1, FAT4, FBH1, FBLIM1, FBN2, FBRSL1, FBXL12, FBXL14, FBXL15, FBXL18, FBXL5, FBXO16, FBXO17, FBXO2, FBXO21, FBXO22, FBXO24, FBXO27, FBXO31, FBXO38,
FBXO4, FBXO42, FBXO44, FBXO46, FBXO47, FBXO7, FBXW11, FBXW7, FCGRT, FCHO1, FCRLA, FDFT1, FDXR, FER, FERMT2, FGD4, FGD6, FGF1, FGF11, FGFR1, FGFR2, FGFR4, FHIP1B, FHL1, FHL2,
FHOD3, FIBCD1, FIBIN, FIGN, FIGNL1, FIS1, FKBP10, FKBP15, FKBP1B, FKBP3, FKBP4, FKBP7, FKBP8, FKBPL, FLAD1, FLOT2, FLT4, FLVCR1, FLYWCH1, FMO1, FMO5, FMR1, FNBP1, FNDC3B, FNDC5,
FNIP2, FOS, FOSL2, FOXA1, FOXA3, FOXK2, FOXL1, FOXN3, FOXN4, FOXO3, FOXO6, FPGS, FPGT, FRA10AC1, FRAS1, FRAT1, FRAT2, FREM2, FRMD3, FRMD4A, FRMD4B, FRMD5, FRMPD4, FRY, FSCN2,
FSD1, FSIP1, FTCD, FTH1, FTSJ3, FUT3, FUT8, FUZ, FXYD5, FXYD6, FZD1, FZD3, FZD4, FZD5, FZD6, FZD9, G3BP1, G6PC3, G6PD, GABARAPL1, GABBR2, GABPA, GABPB2, GABRA5, GAK,
GALK1, GALK2, GALNT1, GALNT11, GALNT12, GALNT13, GALNTL5, GALT, GAN, GAP43, GAPDH, GAPVD1, GAREM1, GAREM2, GAS2L3, GATA2, GATA6, GATAD2B, GATC, GBA1, GBE1, GBX1, GCH1, GCHFR, GCNT1,
GDF1, GDF11, GDF5, GDF7, GDPD5, GEMIN4, GEN1, GFAP, GFER, GFOD1, GFPT1, GFPT2, GFRA1, GFRA2, GGA1, GGA2, GGCT, GGN, GGPS1, GID4, GIN1, GINS1, GINS2, GIPC1, GIT2,
GJC1, GK5, GLCE, GLG1, GLI1, GLI3, GLIPR1, GLIPR1L2, GLIS1, GLMN, GLP2R, GLRA2, GLRX5, GLS2, GLUL, GLYATL1, GM2A, GMCL1, GMIP, GMPPB, GMPR2, GNA13, GNAI2, GNAO1, GNAS,
GNB2, GNB3, GNB4, GNB5, GNG2, GNL1, GNPTG, GOLGA2, GOLM1, GON7, GORASP1, GOSR1, GOSR2, GPALPP1, GPATCH3, GPATCH4, GPBP1, GPBP1L1, GPC1, GPC6, GPHN, GPHRA, GPHRB, GPI, GPM6B,
GPN3, GPNMB, GPR108, GPR157, GPR162, GPR180, GPR19, GPR6, GPR63, GPR85, GPRC5A, GPRC5C, GPS2, GPSM2, GPT, GPT2, GPX1, GPX8, GRAMD1A, GRAMD1B, GRAMD1C, GRAMD2B, GRAMD4, GRB2, GRHL3,
GRID1, GRIK5, GRIP1, GRK6, GRM2, GRM4, GRM8, GRPEL1, GSAP, GSE1, GSK3A, GSK3B, GSPT1, GSTA4, GSTCD, GSTO1, GSTO2, GSX2, GTF2E2, GTF2F1, GTF2H4, GTF3C1, GTF3C3, GTF3C4, GTF3C5,
GTPBP3, GTSE1, GUCY1A1, GUCY1B1, GULP1, GVQW3, GXYLT1, GYS1, H2AC11, H2AC25, H2AC4, H2AC6, H2BC12, H2BC13, H2BC15, H2BC18, H2BC21, H2BC26, H2BC4, H3C1, H4C1, H6PD, HACD3, HACE1, HAGH,
HAPLN2, HARS1, HARS2, HAS3, HAUS1, HAUS4, HAUS5, HBP1, HBS1L, HCFC1R1, HCFC2, HCN3, HDAC10, HDAC2, HDAC8, HDAC9, HDC, HEATR1, HEATR5A, HEBP1, HECTD4, HELZ, HELZ2, HERC5, HERC6,
HES1, HES4, HES5, HES7, HEXA, HEXIM2, HEY1, HFM1, HGH1, HGS, HIBADH, HIC1, HID1, HIF1AN, HIGD1A, HINFP, HINT1, HINT2, HINT3, HIP1R, HIRA, HLA-DMA, HLA-F, HLA-G, HMG20A,
HMGA2, HMGB1, HMGCR, HMGCS1, HMGN1, HMGXB4, HNRNPA1, HNRNPA2B1, HNRNPAB, HNRNPF, HNRNPK, HNRNPL, HNRNPLL, HNRNPU, HNRNPUL2, HNRNPUL2-BSCL2, HOMER1, HOMEZ, HOOK2, HOOK3, HOXA3, HOXA6, HOXB13, HOXB3, HOXB5,
HOXB7, HOXB8, HOXB9, HOXC13, HOXC6, HOXC9, HOXD11, HOXD4, HPCAL4, HPN, HPS1, HPS6, HPSE, HR, HRAS, HS3ST2, HS3ST3A1, HS3ST3B1, HSCB, HSD11B1L, HSD17B1, HSD17B6, HSD17B7, HSDL2, HSP90AB1,
HSP90B1, HSPA12A, HSPA13, HSPA4, HSPA4L, HSPA6, HSPA8, HSPB1, HSPB6, HSPB8, HSPBAP1, HSPD1, HSPE1, HSPE1-MOB4, HTR1B, HTR1E, HUWE1, HYI, HYPK, IAH1, IBA57, IBTK, ICAM4, ICAM5, ICE1,
IDE, IDH2, IDI1, IFFO2, IFI6, IFIT1, IFNAR1, IFNAR2, IFNGR1, IFRD1, IFT140, IFT27, IFT46, IFT56, IFT81, IFTAP, IGDCC4, IGF2BP1, IGF2BP3, IGFL4, IGSF11, IGSF9B, IK, IKBKG, IL13RA1,
IL17RB, IL17RE, IL20RB, IL5, IL6, IL6R, ILK, ILRUN, IMMP1L, IMP3, IMP4, IMPA2, IMPDH1, IMPG1, INAFM1, INHBA, INHBB, INKA1, INKA2, INO80B, INO80B-WBP1, INO80C, INPP5B, INPP5J, INSIG1,
INSYN2A, INTS1, INTS11, INTS12, INTS14, INTS3, INTS4, INTS5, INTS7, IPO11, IPO13, IPO4, IQANK1, IRF2, IRF6, IRF8, IRGQ, IRS2, IRX5, ISCU, ISG15, ISG20, ISL1, ISL2, ISLR2,
ISM1, ITGA3, ITGA7, ITGA8, ITGA9, ITGAE, ITGAL, ITGAV, ITGB3, ITGB3BP, ITGB7, ITGB8, ITIH4, ITPR1, ITPRID2, ITPRIPL2, ITSN1, JADE2, JAKMIP1, JMJD1C, JMJD6, JMJD7, JMJD8, JMY, JPT2,
JRK, JSRP1, JUNB, JUND, KANK3, KANK4, KANSL1, KANSL1L, KANSL2, KANSL3, KARS1, KAT14, KAT7, KATNIP, KAZALD1, KAZN, KBTBD11, KBTBD2, KBTBD4, KBTBD6, KBTBD8, KCNAB1, KCNAB2, KCNB1, KCNB2,
KCNH5, KCNJ2, KCNK1, KCNMB4, KCNN3, KCP, KCTD12, KCTD15, KCTD19, KCTD2, KCTD5, KCTD7, KCTD8, KCTD9, KDELR1, KDELR3, KDM2A, KDM2B, KDM3A, KDM3B, KDM5C, KDM6B, KDM7A, KDM8, KDR,
KDSR, KEAP1, KHDC1, KHDC4, KHK, KHSRP, KIAA0319L, KIAA0408, KIAA0825, KIAA0930, KIAA1143, KIAA1328, KIAA1549, KIF11, KIF13A, KIF15, KIF1A, KIF21A, KIF3A, KIF3C, KIF5A, KIF5C, KIFAP3, KIFC1, KIFC2,
KITLG, KLC1, KLC2, KLC4, KLF13, KLF2, KLF3, KLF4, KLHDC3, KLHDC8B, KLHL12, KLHL14, KLHL17, KLHL20, KLHL21, KLHL27, KLHL28, KLHL42, KLK8, KLLN, KMT2A, KMT2B, KMT2C, KMT2D, KMT2E,
KMT5A, KMT5C, KNCN, KNSTRN, KPNA1, KPNA2, KPNA4, KPNB1, KRABD5, KREMEN2, KRIT1, KRT13, KRT18, KRT8, KRT80, KSR1, KXD1, KYAT1, L2HGDH, LAMA3, LAMA4, LAMA5, LAMB1, LAMP1, LAMTOR4,
LANCL1, LAPTM4A, LAPTM4B, LARS1, LASP1, LATS2, LBHD1, LCA5, LCA5L, LCN10, LCN8, LCOR, LCORL, LDAF1, LDHA, LDHB, LDLRAP1, LEF1, LEMD3, LEPR, LEPROT, LETM1, LETMD1, LGALS1, LGI1,
LGI3, LGR4, LGR5, LGR6, LHB, LHFPL2, LHFPL5, LHX2, LHX3, LHX8, LIFR, LIG3, LIG4, LIMA1, LIMD2, LIMK2, LIMS1, LIMS2, LIN7B, LIN9, LINGO1, LINS1, LIPA, LIPE, LIPG,
LIPT2, LLGL1, LLGL2, LMBRD2, LMF1, LMLN, LMNA, LMNB1, LMNTD1, LMO2, LMO4, LMO7, LOC102724159, LOC400499, LOC730098, LONP2, LONRF1, LPCAT1, LPCAT2, LPIN2, LPP, LPXN, LRAT, LRATD2, LRBA,
LRCH4, LRIF1, LRIG2, LRP11, LRP1B, LRP2BP, LRP3, LRP8, LRRC1, LRRC14B, LRRC20, LRRC28, LRRC36, LRRC40, LRRC41, LRRC47, LRRC49, LRRC52, LRRC59, LRRC71, LRRC75B, LRRC8A, LRRC8C, LRRIQ3, LRRN2,
LRSAM1, LRWD1, LSG1, LSM10, LSM14A, LSM7, LTA4H, LTAP1, LTBP3, LTBP4, LTBR, LUC7L3, LYPD5, LYPD6B, LYRM1, LYSMD2, LYST, LZTS2, M6PR, MACF1, MACO1, MACROD1, MACROD2, MAD2L1BP, MADD,
MAFB, MAFF, MAFG, MAGED1, MAGI1, MAGI2, MAK16, MALT1, MAML1, MAML3, MAMSTR, MAN1A2, MAN1B1, MAN2A1, MAN2B2, MAN2C1, MANEA, MANSC1, MAP1LC3B, MAP2K2, MAP2K3, MAP2K5, MAP3K11, MAP3K12, MAP3K20,
MAP3K21, MAP3K3, MAP3K5, MAP3K6, MAP3K7, MAP3K8, MAP4, MAP4K1, MAP4K5, MAP7, MAPK10, MAPK11, MAPK14, MAPK4, MAPK8IP3, MAPKAPK3, MAPKBP1, MAPRE2, MARCHF3, MARCHF5, MARCHF8, MARCHF9, MARK3, MAST4, MATCAP1,
MATK, MATR3, MAX, MB21D2, MBD2, MBIP, MBLAC1, MBLAC2, MBNL1, MBTPS2, MCAM, MCC, MCCC1, MCF2L, MCHR1, MCL1, MCM3AP, MCM4, MCM9, MCTP1, MCTS1, MCU, MCUB, MDC1, MDH1,
MDH2, MDM2, MDM4, MDN1, ME2, MEA1, MEAK7, MECOM, MED12L, MED17, MED19, MED21, MED22, MED23, MED24, MED26, MED31, MEF2C, MEF2D, MEGF11, MEGF6, MEIS2, MEIS3, MEN1, METRN,
METTL13, METTL17, METTL21A, METTL23, METTL2A, METTL2B, METTL3, MEX3A, MEX3B, MFAP3L, MFAP4, MFN1, MFN2, MFSD11, MFSD8, MGAT4B, MGAT5B, MGRN1, MGST3, MIA3, MIB1, MICAL3, MICALL1, MICOS13, MICU2,
MID2, MIDEAS, MIDN, MIEF1, MIER1, MIER3, MIF4GD, MIGA1, MIMS1, MINDY1, MINK1, MINPP1, MIR9-1HG, MISFA, MISP3, MIX23, MKI67, MKLN1, MKNK2, MLEC, MLF2, MLKL, MLLT3, MLLT6, MLST8,
MLX, MLXIPL, MMACHC, MMD2, MME, MMP11, MMP2, MMP20, MMP25, MMRN2, MNAT1, MNT, MNX1, MOB3B, MORC3, MORF4L1, MORN1, MORN2, MORN4, MOSPD3, MOV10, MPDZ, MPP1, MPP2, MPP3,
MPPE1, MRAP2, MRC2, MREG, MRFAP1, MRPL1, MRPL16, MRPL17, MRPL18, MRPL24, MRPL34, MRPL36, MRPL38, MRPL39, MRPL4, MRPL40, MRPL44, MRPL48, MRPL50, MRPL54, MRPL57, MRPL58, MRPS12, MRPS23, MRPS28,
MRPS30, MRPS31, MRTFA, MRTFB, MSL2, MSRB2, MST1, MSTO1, MT-ND4, MT-ND4L, MT-ND6, MT1F, MT2A, MTA3, MTARC1, MTCH1, MTERF2, MTERF4, MTF2, MTHFD1, MTHFD1L, MTHFD2, MTHFR, MTHFS, MTMR11,
MTMR2, MTMR3, MTMR4, MTMR9, MTNAP1, MTR, MTRES1, MTUS1, MTX2, MUC3A, MUS81, MUTYH, MVB12A, MVP, MXD1, MXD3, MXRA7, MXRA8, MYBBP1A, MYBL1, MYBPHL, MYCL, MYEF2, MYG1, MYH7B
